# hlh-1 (Myoblast determination protein 1 homolog) (part 4 of 4)

Organism: Caenorhabditis elegans
Source: TF2DNA, genes with a predicted binding site upstream

Predicted targets, continued:
str-52, str-55, str-57, str-60, str-64, str-66, str-68, str-69, str-7, str-74, str-76, str-77, str-8, str-83, str-84, str-86, str-88, str-90, str-93, str-94, str-96, str-99, strl-1, strt-10, strt-7,
suca-1, suco-1, sue-1, sul-2, sul-3, sulp-2, sulp-4, sulp-5, sulp-6, sulp-7, sulp-8, suox-1, sup-10, sup-17, sup-18, sup-26, sup-36, sup-37, sup-46, sup-9, sups-1, sur-5, sur-6, suro-1, sut-6,
swah-1, swan-1, swd-2.2, swip-10, swm-1, swsn-6, syd-1, syd-9, sydn-1, syg-1, syg-2, sym-2, sym-3, syp-1, syp-2, syp-6, sys-1, syx-17, syx-18, syx-2, syx-3, syx-4, szy-20, T01B10.5, T01B4.3,
T01B7.5, T01C1.4, T01C3.11, T01C3.2, T01C3.3, T01C4.8, T01C8.2, T01C8.3, T01D1.4, T01D1.5, T01D1.8, T01D3.3, T01D3.6, T01G1.2, T01G1.4, T01H3.2, T02B11.9, T02C1.1, T02C1.2, T02C5.1, T02D1.8, T02E1.8, T02E9.5, T02E9.6, T02G5.11,
T02G5.15, T02G5.3, T02G5.4, T02G5.7, T02G6.11, T02G6.4, T02G6.5, T02H6.10, T02H6.6, T02H6.8, T02H6.9, T03D3.5, T03D8.6, T03E6.2, T03E6.8, T03F6.10, T03F6.3, T03F6.7, T03F6.9, T03F7.5, T03F7.6, T03F7.7, T03G11.9, T03G6.1, T03G6.3,
T04A11.1, T04A11.2, T04A11.4, T04A11.5, T04A6.3, T04A8.13, T04A8.7, T04B2.7, T04B8.1, T04B8.2, T04C10.3, T04C12.11, T04C12.7, T04C9.2, T04C9.3, T04D1.2, T04D3.1, T04D3.5, T04F3.3, T04F3.5, T04F8.3, T04F8.7, T04F8.9, T04G9.4, T04G9.7,
T04H1.5, T05A10.6, T05A12.3, T05A7.3, T05A7.7, T05A8.2, T05A8.8, T05B11.7, T05B4.10, T05B4.12, T05B4.13, T05B4.4, T05B4.8, T05B4.9, T05C1.2, T05C1.5, T05C12.1, T05C12.15, T05C12.4, T05C12.9, T05C3.2, T05D4.2, T05E7.1, T05F1.15, T05F1.5,
T05F1.7, T05F1.8, T05F1.9, T05G5.4, T05H10.4, T05H4.3, T05H4.4, T06C10.3, T06C12.12, T06C12.14, T06D4.1, T06D4.6, T06D8.10, T06D8.9, T06E4.5, T06E4.7, T06E6.1, T06E6.10, T06E8.2, T06F4.3, T06G6.3, T06G6.5, T06H11.2, T07A5.1, T07A9.12,
T07A9.15, T07C12.10, T07C4.12, T07C4.3, T07D3.2, T07D3.4, T07D3.6, T07D4.5, T07E3.4, T07F10.3, T07F12.1, T07F8.4, T07G12.2, T07H3.10, T07H3.7, T07H3.8, T07H6.4, T08A9.13, T08B1.1, T08B6.4, T08D10.3, T08D10.5, T08E11.8, T08G11.2, T08G2.2,
T08G3.13, T08G3.6, T08G3.7, T08G5.1, T08G5.2, T08G5.3, T08G5.9, T09A5.14, T09A5.15, T09A5.5, T09B4.5, T09B4.7, T09B4.8, T09B9.1, T09B9.3, T09B9.4, T09D3.8, T09E11.10, T09E11.3, T09E11.6, T09E11.9, T09F3.2, T09F3.5, T09F5.2, T09F5.20,
T10B10.4, T10B11.4, T10B11.5, T10B5.10, T10B5.2, T10B5.8, T10B9.14, T10C6.15, T10C6.16, T10C6.2, T10D4.1, T10D4.14, T10D4.15, T10D4.6, T10E9.2, T10E9.4, T10F2.2, T10G3.1, T10G3.2, T10G3.3, T10G3.8, T10H9.1, T10H9.8, T11B7.1, T11F8.1,
T11F8.2, T11F8.4, T11F8.5, T11F9.10, T11F9.14, T11F9.7, T12A2.3, T12A2.5, T12A7.7, T12B3.3, T12B5.14, T12B5.15, T12D8.10, T12D8.9, T12E12.6, T12G3.6, T13A10.1, T13C2.2, T13C5.2, T13F2.4, T13F2.6, T13F3.4, T13G4.1, T13G4.7, T13H5.1,
T14A8.2, T14B4.5, T14B4.8, T14B4.9, T14F9.2, T14G10.8, T14G12.11, T14G12.6, T14G8.3, T15B12.1, T15B7.1, T15D6.1, T16A9.3, T16A9.5, T16G1.13, T16G1.18, T16G1.4, T16G1.6, T16G1.9, T16G12.1, T16G12.6, T16G12.7, T16G12.9, T16H12.1, T16H12.13,
T16H12.2, T16H12.3, T16H12.9, T17A3.12, T18D3.6, T19A5.3, T19A6.4, T19C3.4, T19C4.1, T19C4.5, T19C9.8, T19D12.10, T19D12.5, T19D12.6, T19D12.9, T19D2.3, T19H12.2, T19H5.4, T19H5.6, T20B12.3, T20B12.7, T20B3.1, T20B5.2, T20D3.11, T20D4.10,
T20D4.11, T20D4.12, T20D4.16, T20D4.17, T20D4.19, T20D4.20, T20D4.3, T20D4.4, T20D4.8, T20D4.9, T20F10.5, T20F5.7, T20F5.8, T20F7.5, T20G5.8, T20H12.1, T21B10.3, T21B10.4, T21B4.15, T21C9.13, T21C9.6, T21C9.9, T21D12.12, T21E8.5, T21E8.6,
T21E8.7, T21H3.1, T21H3.5, T21H8.5, T22A3.6, T22B2.3, T22B2.5, T22B3.3, T22B7.3, T22B7.8, T22C1.11, T22C1.6, T22C8.1, T22C8.3, T22C8.4, T22C8.6, T22D1.17, T22D1.2, T22D1.5, T22D1.6, T22D1.8, T22E5.6, T22E5.7, T22F3.12, T22F7.1,
T22F7.3, T22F7.4, T22F7.5, T22G5.1, T22G5.3, T23B12.5, T23B12.6, T23B3.1, T23B3.6, T23B5.3, T23B7.2, T23C6.4, T23D5.3, T23D5.8, T23E1.1, T23E1.3, T23E7.2, T23F1.3, T23F11.4, T23F2.2, T23F2.4, T23F2.5, T23F4.2, T23G11.4, T23G11.7,
T23G4.127, T23G5.2, T23G5.3, T23H2.3, T24A6.17, T24B8.3, T24B8.7, T24C12.1, T24C12.4, T24C2.5, T24C4.2, T24C4.5, T24D3.2, T24D5.1, T24D5.2, T24D5.3, T24D5.5, T24D5.6, T24E12.10, T24E12.11, T24E12.12, T24E12.13, T24E12.2, T24E12.3, T24E12.6,
T24F1.4, T24G10.2, T24H10.1, T24H10.5, T25B2.4, T25B6.3, T25B6.4, T25B9.3, T25B9.5, T25D1.1, T25D3.3, T25D3.4, T25E12.6, T25G12.1, T25G12.11, T25G12.2, T25G12.3, T25G3.3, T26A8.3, T26C11.4, T26C11.9, T26C12.1, T26C12.2, T26C12.3, T26C5.2,
T26C5.3, T26C5.4, T26E3.10, T26E3.5, T26E3.6, T26E3.7, T26E3.8, T26E4.18, T26E4.7, T26E4.9, T26F2.1, T26G10.3, T26G10.8, T26G10.9, T26H5.10, T26H5.11, T26H5.4, T26H5.9, T26H8.5, T27A1.2, T27A1.3, T27A10.2, T27A8.3, T27C10.8, T27C5.12,
T27E4.1, T27E4.5, T27E7.1, T27E7.3, T27E7.4, T27F6.10, T27F7.12, T28A11.13, T28A11.16, T28A11.17, T28A11.18, T28A11.19, T28A11.2, T28A11.20, T28A11.3, T28B4.2, T28B8.1, T28B8.4, T28C12.2, T28C12.6, T28C6.10, T28C6.11, T28C6.3, T28D6.4, T28D9.1,
T28D9.11, T28D9.12, T28H10.1, T28H10.2, T28H11.7, T28H11.8, tab-1, tac-1, taco-1, taf-11.1, taf-11.3, taf-3, taf-5, taf-6.2, taf-8, taf-9, tag-115, tag-131, tag-138, tag-151, tag-164, tag-18, tag-180, tag-191, tag-196,
tag-234, tag-243, tag-244, tag-250, tag-275, tag-278, tag-280, tag-290, tag-294, tag-297, tag-314, tag-321, tag-322, tag-325, tag-340, tag-342, tag-343, tag-353, tag-4, tag-52, tag-68, tag-96, tag-97, tam-1, tap-1,
tars-1, tasp-1, tat-4, tat-6, tax-6, tba-2, tba-6, tba-9, tbb-4, tbb-6, tbc-12, tbc-14, tbc-18, tbc-20, tbc-3, tbc-6, tbca-1, tbcb-1, tbg-1, tbx-11, tbx-31, tbx-32, tbx-34, tbx-36, tbx-41,
tbx-8, tcab-1, tcc-1, tcl-2, tct-1, tdo-2, tdpo-1, tebp-1, tebp-2, ten-1, tent-5, tes-1, test-1, tftc-5, tgn-38, tgs-1, thk-1, thn-1, thn-2, thn-4, thn-5, thoc-3, thum-1, thum-3, tiar-1,
tiar-2, tif-1A, tig-3, tim-1, timm-17B.2, timp-1, tin-10, tin-13, tir-1, tkr-2, tlf-1, tlk-1, tln-1, tlp-1, tmc-1, tmc-2, tmed-10, tmed-13, tmem-132, tmem-135, tmem-184, tmem-231, tmem-24, tmie-1, tmyb-1,
tni-1, tni-3, tns-1, tnsl-1, tnt-2, tnt-4, toe-2, tofu-4, tofu-5, tofu-7, tom-1, tomm-22, tomm-7, tomm-70, top-1, top-2, tos-1, tost-1, tpan-1, tph-1, tpp-2, tpra-1, tps-2, tpst-2, tra-2,
tra-4, trap-2, trd-1, tre-3, trf-2, trh-1, trhr-1, trim-21, trm-1, trm-2A, trm-61A, trmt-10A, trp-1, trpa-1, trpl-2, trpl-4, trpl-5, trpp-10, trpp-11, trpp-12, trpp-5, trpp-6, trpp-8, trpp-9, trul-1,
trx-1, trx-2, trx-4, try-13, try-15, try-5, tsct-1, tsen-2, tsfm-1, tsp-1, tsp-11, tsp-12, tsp-14, tsp-17, tsp-18, tsp-20, tsp-21, tsp-3, tsp-4, tsp-5, tsp-7, tsp-8, tspo-1, tsr-2, ttbk-3,
ttbk-8.2, ttc-1, ttc-17, ttc-37, ttc-4, ttc-5, ttc-7, tth-1, ttll-12, ttll-15, ttll-9, ttr-1, ttr-16, ttr-17, ttr-18, ttr-23, ttr-24, ttr-25, ttr-27, ttr-30, ttr-32, ttr-33, ttr-34, ttr-35, ttr-36,
ttr-37, ttr-38, ttr-42, ttr-43, ttr-44, ttr-45, ttr-46, ttr-47, ttr-48, ttr-49, ttr-5, ttr-50, ttr-51, ttr-53, ttr-54, ttr-55, ttr-57, ttr-58, ttr-6, ttr-7, ttx-3, ttx-7, ttyh-1, tufm-1, tut-1,
twk-10, twk-11, twk-12, twk-13, twk-14, twk-18, twk-2, twk-20, twk-21, twk-23, twk-25, twk-26, twk-28, twk-29, twk-3, twk-31, twk-32, twk-33, twk-39, twk-4, twk-42, twk-43, twk-44, twk-45, twk-47,
twk-48, twk-49, twk-5, twk-8, twnk-1, txdc-9, txt-1, txt-17, txt-18, txt-19, txt-3, txt-4, txt-5, txt-8, tyms-1, tyr-3, tyra-2, uaf-1, uaf-2, uba-1, ubc-12, ubc-16, ubc-17, ubc-18, ubc-21,
ubc-23, ubc-24, ubc-7, ubc-9, ubh-3, ubq-1, ubq-2, ubql-1, ubr-1, ubr-5, ubxn-6, ucp-4, ucr-11, ucr-2.1, ucr-2.2, ucr-2.3, uda-1, uev-3, ufbp-1, ufc-1, ufd-3, ufl-1, ufm-1, uggt-1, ugt-1,
ugt-10, ugt-11, ugt-16, ugt-17, ugt-21, ugt-24, ugt-25, ugt-26, ugt-32, ugt-33, ugt-34, ugt-36, ugt-39, ugt-4, ugt-42, ugt-46, ugt-49, ugt-50, ugt-52, ugt-54, ugt-55, ugt-58, ugt-60, ugt-8, uig-1,
ula-1, ule-1, ule-2, ule-5, ulp-1, ulp-2, ulp-4, umps-1, unc-1, unc-103, unc-104, unc-105, unc-11, unc-112, unc-119, unc-120, unc-13, unc-130, unc-132, unc-14, unc-16, unc-2, unc-22, unc-24, unc-27,
unc-3, unc-31, unc-32, unc-34, unc-36, unc-37, unc-39, unc-4, unc-41, unc-42, unc-44, unc-46, unc-47, unc-49, unc-5, unc-53, unc-55, unc-58, unc-59, unc-61, unc-62, unc-64, unc-68, unc-73, unc-75,
unc-78, unc-79, unc-80, unc-83, unc-84, unc-85, unc-86, unc-87, unc-95, unc-96, unc-98, upb-1, urb-1, uri-1, urm-1, uroc-1, uso-1, usp-33, usp-5, usp28, utp-11, utp-20, vab-10, vab-15, vab-19,
vab-23, vab-3, vab-8, valv-1, vang-1, vap-1, vap-2, vars-1, vbh-1, VC5.2, vem-1, ver-2, vet-6, VF13D12L.3, vha-1, vha-10, vha-11, vha-17, vhp-1, vig-1, viln-1, viro-2, vit-1, vit-5, vit-6,
VM106R.1, vmo-1, vpr-1, vps-13D, vps-16, vps-18, vps-2, vps-25, vps-32.1, vps-32.2, vps-34, vps-35, vps-37, vps-4, vps-41, vps-51, vps-52, vps-54, vps-72, vps-8, vrp-1, vti-1, VW02B12L.2, W01A8.2, W01B6.5,
W01C8.1, W01D2.3, W01D2.6, W01F3.2, W01G7.4, W01H2.2, W02A2.8, W02B12.13, W02B12.16, W02B3.4, W02D3.12, W02D3.4, W02D7.12, W02D7.5, W02D7.6, W02D7.8, W02D9.7, W02D9.9, W02F12.8, W02G9.10, W02G9.4, W02H5.16, W02H5.8, W03B1.1, W03C9.1,
W03C9.2, W03C9.5, W03C9.8, W03D2.9, W03D8.1, W03D8.10, W03D8.2, W03D8.7, W03D8.9, W03F8.4, W03F9.1, W03F9.3, W03G1.2, W03G1.5, W03G9.5, W03G9.9, W03H9.1, W04A4.3, W04A8.3, W04A8.4, W04A8.5, W04B5.2, W04B5.3, W04B5.5, W04B5.6,
W04C9.2, W04C9.4, W04C9.5, W04C9.6, W04E12.4, W04E12.5, W04E12.9, W04G3.13, W04G3.5, W04G5.16, W04G5.3, W04G5.5, W04G5.7, W04H10.5, W04H10.6, W05B10.4, W05B10.6, W05B2.7, W05B5.1, W05E10.5, W05F2.4, W05F2.6, W05F2.7, W05F2.8, W05H12.4,
W05H9.2, W05H9.3, W05H9.4, W06A11.4, W06D11.1, W06D11.2, W06D11.3, W06D12.6, W06G6.17, W06G6.20, W06G6.9, W06H8.2, W07A12.4, W07B8.4, W07E11.1, W07E6.5, W07G1.7, W07G4.5, W07G4.7, W08A12.2, W08D2.11, W08E12.4, W08E12.6, W08E12.7, W08F4.10,
W08F4.12, W08F4.7, W08G11.1, W08G11.3, W08G11.5, W09B7.1, W09B7.3, W09C2.8, W09C2.9, W09C3.1, W09C3.4, W09C3.7, W09C3.8, W09C5.1, W09D10.4, W09D6.1, W09D6.4, W09G12.6, W09G3.6, W09H1.3, W09H1.4, W10C4.1, W10C8.3, W10C8.4, W10C8.5,
W10C8.6, W10D9.2, W10D9.3, W10G11.1, W10G11.17, W10G11.19, W10G11.2, W10G11.4, wac-1.1, wac-1.2, wago-2, wago-4, wago-5, warf-1, wbp-11, wbp-2, wdfy-2, wdr-23, wdr-4, wdr-46, wdr-5.1, wdr-5.2, wdr-62, wdr-83, wht-2,
wht-3, wht-6, wht-7, wnk-1, wrk-1, wrm-1, wrn-1, wrt-10, wrt-3, wrt-9, wshc-2, wsp-1, wwp-1, xbx-1, xbx-3, xbx-4, xbx-5, xbx-9, xnd-1, xnp-1, xpa-1, xpg-1, xpo-2, Y102A11A.1, Y102A11A.2,
Y102A11A.3, Y102A11A.5, Y102A11A.9, Y102A5C.4, Y102A5C.40, Y102E9.3, Y102E9.5, Y102F5A.1, Y105C5A.1, Y105C5A.10, Y105C5A.12, Y105C5A.1268, Y105C5A.1269, Y105C5A.1272, Y105C5A.1273, Y105C5A.1285, Y105C5A.22, Y105C5A.508, Y105C5A.9, Y105C5B.1, Y105C5B.11, Y105C5B.17, Y105C5B.18, Y105C5B.19, Y105C5B.20,
Y105C5B.23, Y105E8A.1, Y105E8A.13, Y105E8A.24, Y105E8A.27, Y105E8A.28, Y105E8A.29, Y105E8A.32, Y105E8B.7, Y106G6D.1, Y106G6D.2, Y106G6D.8, Y106G6E.8, Y106G6G.4, Y106G6G.6, Y106G6H.14, Y106G6H.8, Y108F1.5, Y108G3AL.2, Y110A2AL.10, Y110A2AL.2, Y110A2AL.3, Y110A2AL.4, Y110A2AL.5, Y110A2AL.7,
Y110A2AL.9, Y110A7A.15, Y110A7A.21, Y110A7A.7, Y111B2A.1, Y111B2A.2, Y113G7A.12, Y113G7A.13, Y113G7A.22, Y113G7B.11, Y113G7B.12, Y113G7B.15, Y113G7B.28, Y116A8A.2, Y116A8A.7, Y116A8B.1, Y116A8B.4, Y116A8C.1, Y116A8C.20, Y116A8C.27, Y116A8C.463, Y116A8C.467, Y116A8C.49, Y116F11B.11, Y116F11B.13,
Y116F11B.6, Y119C1A.1, Y119C1B.11, Y119C1B.3, Y11D7A.7, Y11D7A.8, Y13C8A.1, Y15E3A.4, Y15E3A.5, Y17D7C.2, Y17D7C.6, Y17G7B.12, Y17G7B.18, Y17G7B.21, Y17G7B.22, Y17G7B.23, Y17G7B.8, Y17G9A.4, Y17G9B.11, Y17G9B.2, Y17G9B.8, Y18D10A.11, Y18D10A.23, Y18D10A.26, Y18H1A.15,
Y18H1A.4, Y18H1A.9, Y19D10A.10, Y19D10A.4, Y19D10B.1, Y19D10B.6, Y19D2B.2, Y1A5A.2, Y1B5A.1, Y20C6A.4, Y22D7AL.10, Y22D7AL.6, Y22D7AL.7, Y22D7AR.2, Y22D7AR.6, Y22D7AR.7, Y22F5A.11, Y23H5B.2, Y23H5B.7, Y24D9A.5, Y24D9A.7, Y24D9B.1, Y25C1A.14, Y25C1A.6, Y26D4A.21,
Y26D4A.3, Y26E6A.3, Y26G10.1, Y26G10.4, Y26G10.5, Y26G10.6, Y27F2A.6, Y27F2A.8, Y27F2A.9, Y2H9A.4, Y2H9A.6, Y32B12B.1, Y32B12B.8, Y32F6B.1, Y32G9A.3, Y32G9B.1, Y32H12A.1, Y34B4A.10, Y34D9A.8, Y36E3A.2, Y37A1A.3, Y37A1A.4, Y37D8A.16, Y37D8A.2, Y37D8A.26,
Y37D8A.3, Y37D8A.4, Y37D8A.5, Y37D8A.6, Y37E11AL.2, Y37E11AL.4, Y37E11AL.5, Y37E11B.6, Y37E11B.7, Y37E11B.9, Y37E3.17, Y37E3.19, Y37F4.2, Y37F4.6, Y37F4.8, Y37H2A.1, Y37H2A.13, Y37H2C.1, Y37H2C.4, Y38A10A.7, Y38C1AA.1, Y38C1BA.4, Y38E10A.1, Y38E10A.14, Y38E10A.22,
Y38E10A.28, Y38E10A.8, Y38F1A.1, Y38F1A.2, Y38F1A.4, Y38F1A.8, Y38F2AR.12, Y38F2AR.6, Y38H6C.13, Y38H6C.15, Y38H6C.18, Y38H6C.21, Y38H6C.23, Y38H6C.24, Y38H6C.25, Y38H6C.4, Y38H6C.9, Y38H8A.12, Y38H8A.2, Y39A1A.10, Y39A1A.16, Y39A1A.17, Y39A1A.20, Y39A1A.21, Y39A3A.3,
Y39A3B.1, Y39A3B.3, Y39A3B.7, Y39A3CR.5, Y39B6A.1, Y39B6A.10, Y39B6A.18, Y39B6A.25, Y39B6A.29, Y39B6A.3, Y39B6A.32, Y39B6A.34, Y39B6A.37, Y39B6A.41, Y39B6A.5, Y39B6A.69, Y39B6A.7, Y39E4B.13, Y39E4B.5, Y39E4B.6, Y39F10A.3, Y39F10C.1, Y39F10C.2, Y39F10C.3, Y39G10AL.1,
Y39G10AR.11, Y39G10AR.15, Y39G8B.10, Y39G8B.2, Y39G8B.5, Y39H10A.1, Y40A1A.1, Y40B10A.4, Y40B10A.5, Y40B10A.9, Y40B1A.2, Y40C7B.4, Y40C7B.5, Y40H7A.2, Y40H7A.4, Y41C4A.12, Y41C4A.21, Y41C4A.22, Y41C4A.7, Y41C4A.9, Y41D4A.4, Y41D4A.6, Y41D4A.7, Y41D4B.15, Y41D4B.17,
Y41D4B.6, Y41E3.18, Y41E3.19, Y41E3.461, Y41E3.6, Y41E3.7, Y41E3.8, Y41G9A.6, Y42G9A.2, Y42H9AR.1, Y42H9AR.2, Y42H9B.3, Y43B11AL.1, Y43B11AR.3, Y43C5A.2, Y43C5A.4, Y43C5B.3, Y43D4A.3, Y43D4A.4, Y43E12A.3, Y43F11A.1, Y43F11A.4, Y43F4B.10, Y43F8B.10, Y43F8B.11,
Y43F8B.15, Y43F8B.17, Y43F8B.18, Y43F8B.2, Y43F8B.22, Y43F8B.29, Y43F8C.16, Y43F8C.17, Y43F8C.3, Y43F8C.6, Y43F8C.7, Y43F8C.9, Y44A6B.3, Y44A6D.6, Y44A6D.7, Y44E3A.1, Y45F10A.7, Y45F10B.13, Y45F10B.15, Y45F10B.59, Y45F10B.8, Y45F10B.9, Y45F10C.2, Y45F10C.4, Y45F10D.15,
Y45F10D.16, Y45F10D.2, Y45F10D.7, Y45F3A.1, Y45F3A.5, Y45F3A.8, Y45G12C.10, Y45G12C.11, Y45G12C.4, Y45G5AM.5, Y45G5AM.6, Y45G5AM.7, Y45G5AM.9, Y46C8AL.11, Y46D2A.1, Y46D2A.2, Y46E12A.3, Y46E12BR.1, Y46G5A.22, Y46G5A.23, Y46G5A.29, Y46G5A.34, Y46G5A.7, Y46H3A.5, Y46H3C.4,
Y46H3C.6, Y46H3C.7, Y46H3D.1, Y46H3D.8, Y47D3A.1, Y47D3A.20, Y47D3A.21, Y47D3A.32, Y47D3B.3, Y47D7A.11, Y47D7A.15, Y47D7A.2, Y47D7A.7, Y47D7A.9, Y47D9A.4, Y47G6A.13, Y47G6A.14, Y47G6A.15, Y47G6A.18, Y47G6A.19, Y47G6A.22, Y47G6A.25, Y47G6A.26, Y47G6A.3, Y47G6A.31,
Y47G6A.32, Y47G6A.7, Y47G7B.2, Y47H10A.4, Y47H10A.5, Y47H9A.1, Y47H9B.2, Y47H9C.15, Y47H9C.8, Y48A6B.10, Y48B6A.10, Y48C3A.1, Y48C3A.18, Y48D7A.1, Y48E1B.3, Y48E1C.1, Y48E1C.2, Y48G10A.2, Y48G10A.6, Y48G1BL.6, Y48G1BM.6, Y48G1BM.9, Y48G8AL.7, Y48G9A.12, Y48G9A.6,
Y48G9A.7, Y49A10A.2, Y49A3A.4, Y49E10.10, Y49E10.16, Y49E10.18, Y49E10.25, Y49E10.27, Y49E10.29, Y49E10.30, Y49F6B.12, Y49F6B.6, Y49F6B.8, Y49F6B.9, Y49F6C.7, Y49F6C.8, Y49G5B.1, Y4C6A.3, Y4C6B.1, Y4C6B.2, Y4C6B.3, Y4C6B.4, Y50C1A.2, Y50D4A.4, Y50D4A.5,
Y50D4B.2, Y50D4B.6, Y50D4B.7, Y50D4C.2, Y50D7A.10, Y50D7A.13, Y50D7A.8, Y50E8A.1, Y50E8A.10, Y50E8A.11, Y51A2A.16, Y51A2B.4, Y51A2B.5, Y51A2B.6, Y51A2D.13, Y51A2D.18, Y51A2D.21, Y51B9A.14, Y51B9A.6, Y51B9A.7, Y51B9A.8, Y51B9A.9, Y51F10.4, Y51F10.7, Y51H4A.1,
Y51H4A.13, Y51H4A.16, Y51H4A.22, Y51H4A.23, Y51H4A.25, Y51H4A.935, Y51H7C.1, Y51H7C.10, Y51H7C.12, Y51H7C.15, Y51H7C.7, Y51H7C.8, Y52B11A.19, Y52B11A.20, Y52B11A.4, Y52D5A.1, Y52E8A.1, Y53C10A.10, Y53C10A.15, Y53C12A.11, Y53C12A.3, Y53C12A.8, Y53C12B.1, Y53F4B.1, Y53F4B.11,
Y53F4B.14, Y53F4B.18, Y53F4B.23, Y53F4B.27, Y53F4B.39, Y53F4B.43, Y53F4B.5, Y53F4B.62, Y53F4B.9, Y53G8AL.3, Y53G8AL.4, Y53G8AM.6, Y53G8AM.7, Y53G8B.2, Y53G8B.3, Y53H1B.2, Y53H1B.4, Y53H1C.3, Y54C5A.1, Y54E10BL.1, Y54E10BR.2, Y54E2A.10, Y54E2A.4, Y54E2A.5, Y54E2A.7,
Y54E2A.9, Y54E5A.8, Y54E5B.2, Y54F10AM.11, Y54F10BM.12, Y54F10BM.13, Y54F10BM.3, Y54F10BM.6, Y54F10BM.9, Y54G11A.4, Y54G11A.7, Y54G2A.10, Y54G2A.11, Y54G2A.18, Y54G2A.20, Y54G2A.26, Y54G2A.28, Y54G2A.32, Y54G2A.36, Y54G2A.38, Y54G2A.40, Y54G2A.41, Y54G2A.44, Y54G2A.49, Y54G2A.52,
Y54G2A.57, Y54G9A.5, Y54G9A.7, Y54G9A.9, Y55B1AR.2, Y55B1AR.4, Y55B1BL.1, Y55B1BR.5, Y55D5A.2, Y55D5A.4, Y55F3AM.11, Y55F3AM.5, Y55F3AM.9, Y55F3BL.4, Y55F3BR.1, Y55F3BR.2, Y55F3BR.6, Y55F3C.10, Y55F3C.4, Y55F3C.9, Y56A3A.16, Y56A3A.22, Y56A3A.33, Y56A3A.6, Y57A10A.1,
Y57A10A.14, Y57A10A.27, Y57A10A.8, Y57A10B.2, Y57A10B.6, Y57A10B.7, Y57A10C.1, Y57A10C.10, Y57A10C.11, Y57E12AL.1, Y57E12AL.2, Y57E12AL.6, Y57E12AR.1, Y57E12B.1, Y57G11B.2, Y57G11C.1130, Y57G11C.1144, Y57G11C.18, Y57G11C.20, Y57G11C.21, Y57G11C.30, Y57G11C.31, Y57G11C.36, Y57G11C.41, Y57G11C.46,
Y57G11C.499, Y57G11C.51, Y57G11C.7, Y57G7A.1, Y57G7A.11, Y57G7A.2, Y57G7A.8, Y58A7A.3, Y58A7A.5, Y59A8B.19, Y59A8B.21, Y59A8B.25, Y59A8B.8, Y59C2A.3, Y59E1B.2, Y59E9AL.36, Y59E9AL.4, Y59H11AM.4, Y59H11AR.3, Y59H11AR.4, Y5F2A.4, Y5H2A.1, Y5H2A.4, Y60A3A.21, Y60A3A.25,
Y61A9LA.1, Y61A9LA.12, Y61A9LA.7, Y61B8A.6, Y62E10A.13, Y62E10A.20, Y62E10A.6, Y62F5A.9, Y62H9A.10, Y62H9A.11, Y62H9A.13, Y62H9A.2, Y62H9A.3, Y62H9A.4, Y62H9A.7, Y62H9A.9, Y64G10A.10, Y64G10A.2, Y64G10A.7, Y64H9A.2, Y65A5A.1, Y65A5A.24, Y65B4A.2, Y65B4A.4, Y65B4A.8,
Y65B4BL.1, Y65B4BL.4, Y66C5A.2, Y66D12A.10, Y66D12A.13, Y66D12A.21, Y66D12A.6, Y66H1A.5, Y67D2.2, Y67D2.5, Y67D8B.2, Y67D8C.1, Y67D8C.9, Y67H2A.10, Y67H2A.2, Y68A4A.13, Y68A4B.3, Y69A2AL.2, Y69A2AR.24, Y69E1A.1, Y69E1A.3, Y69E1A.4, Y69E1A.5, Y69H2.1, Y6B3B.7,
Y6D1A.1, Y6E2A.1, Y6E2A.5, Y6G8.2, Y6G8.5, Y70C5A.4, Y71A12B.11, Y71A12B.12, Y71A12B.15, Y71A12B.2, Y71A12B.23, Y71A12B.8, Y71F9AL.11, Y71F9AL.12, Y71F9AL.2, Y71F9AL.6, Y71F9AL.7, Y71F9AM.8, Y71F9B.14, Y71F9B.15, Y71F9B.2, Y71F9B.9, Y71G12B.10, Y71G12B.18, Y71G12B.2,
Y71G12B.23, Y71G12B.25, Y71G12B.28, Y71G12B.3, Y71G12B.30, Y71G12B.35, Y71H2AL.2, Y71H2AM.1, Y71H2AM.11, Y71H2AM.12, Y71H2AM.20, Y71H2AM.25, Y71H2AR.2, Y71H2B.2, Y71H2B.4, Y73B3A.10, Y73B3A.16, Y73B3A.21, Y73B3A.4, Y73B3A.9, Y73B3B.1, Y73B3B.3, Y73B6BL.22, Y73B6BL.27, Y73B6BL.28,
Y73B6BL.31, Y73B6BL.37, Y73B6BL.44, Y73C8B.1, Y73F4A.2, Y73F8A.10, Y73F8A.1159, Y73F8A.23, Y73F8A.26, Y73F8A.32, Y73F8A.36, Y74C10AR.2, Y75B12A.2, Y75B12B.1, Y75B12B.8, Y75B8A.18, Y75B8A.19, Y75B8A.23, Y75B8A.28, Y75B8A.32, Y75B8A.37, Y75B8A.44, Y75D11A.2, Y75D11A.3, Y75D11A.6,
Y76A2B.4, Y76B12C.9, Y77E11A.12, Y77E11A.16, Y77E11A.7, Y79H2A.3, Y7A5A.13, Y7A5A.20, Y7A5A.6, Y7A5A.7, Y7A5A.8, Y7A5A.9, Y81B9A.4, Y81G3A.1, Y81G3A.2, Y81G3A.6, Y82E9BL.19, Y82E9BL.2, Y82E9BL.5, Y82E9BR.1, Y82E9BR.2, Y82E9BR.3, Y82E9BR.5, Y82E9BR.6, Y87G2A.19,
Y87G2A.25, Y8A9A.4, Y92H12A.2, Y92H12A.5, Y92H12BL.1, Y92H12BL.4, Y92H12BL.5, Y94A7B.11, Y94H6A.10, Y94H6A.3, Y94H6A.5, Y95B8A.2, Y95D11A.1, Y97E10AR.4, Y97E10AR.6, Y9C12A.1, Y9C2UA.1, Y9C2UA.2, Y9C9A.16, Y9C9A.17, Y9C9A.8, yars-1, yif-1, ZC116.1, ZC132.2,
ZC132.3, ZC132.8, ZC15.3, ZC155.2, ZC155.4, ZC190.2, ZC190.4, ZC190.7, ZC190.8, ZC196.8, ZC196.9, ZC204.13, ZC204.14, ZC21.6, ZC21.8, ZC21.9, ZC239.20, ZC239.22, ZC239.3, ZC239.5, ZC239.6, ZC247.2, ZC250.4, ZC262.2, ZC262.4,
ZC266.1, ZC317.1, ZC317.2, ZC317.7, ZC334.13, ZC373.5, ZC374.2, ZC395.4, ZC404.15, ZC404.7, ZC412.3, ZC412.5, ZC412.8, ZC434.3, ZC434.4, ZC434.9, ZC443.2, ZC443.3, ZC443.4, ZC443.7, ZC455.1, ZC477.3, ZC477.7, ZC487.1, ZC487.2,
ZC504.1, ZC506.1, ZC53.2, ZC581.10, ZC581.3, ZC581.9, ZC84.7, zfh-2, zfp-2, zhit-2, zif-1, zig-1, zig-10, zig-12, zig-2, zig-3, zig-5, zig-6, zig-7, zig-8, zig-9, zim-3, zip-3, zip-5, zip-6,
zip-7, zip-8, zipt-16, zipt-2.1, zipt-2.2, zipt-7.2, ZK1010.5, ZK1010.6, ZK1010.8, ZK1025.2, ZK1025.3, ZK1025.8, ZK105.1, ZK105.11, ZK105.3, ZK105.5, ZK105.6, ZK105.8, ZK1053.1, ZK1053.2, ZK1053.6, ZK1055.5, ZK1055.7, ZK1067.3, ZK1067.4,
ZK1098.6, ZK112.3, ZK112.4, ZK1127.13, ZK1127.3, ZK1127.4, ZK1128.3, ZK1193.4, ZK1225.1, ZK1225.2, ZK1236.9, ZK1240.1, ZK1240.3, ZK1240.4, ZK1240.8, ZK1248.11, ZK1248.20, ZK1290.1, ZK1290.10, ZK1290.11, ZK1290.14, ZK1290.5, ZK1307.2, ZK1307.3, ZK1307.4,
ZK1307.8, ZK1307.9, ZK131.11, ZK1320.11, ZK1320.13, ZK1320.2, ZK1320.3, ZK1320.5, ZK1320.7, ZK1321.1, ZK1321.4, ZK154.4, ZK154.5, ZK177.11, ZK177.2, ZK180.6, ZK185.1, ZK185.3, ZK218.4, ZK218.5, ZK218.7, ZK228.3, ZK228.4, ZK250.2, ZK262.20,
ZK262.4, ZK265.7, ZK287.4, ZK287.9, ZK353.10, ZK353.3, ZK353.9, ZK354.2, ZK380.2, ZK380.4, ZK380.5, ZK381.58, ZK402.1, ZK418.10, ZK418.11, ZK418.5, ZK418.7, ZK430.5, ZK470.2, ZK470.4, ZK470.6, ZK484.7, ZK512.1, ZK512.4, ZK512.7,
ZK512.8, ZK524.4, ZK546.2, ZK546.4, ZK546.5, ZK546.7, ZK563.7, ZK593.2, ZK593.3, ZK6.6, ZK6.8, ZK616.2, ZK622.5, ZK632.12, ZK637.4, ZK643.2, ZK643.5, ZK643.6, ZK643.7, ZK662.2, ZK662.5, ZK666.11, ZK666.2, ZK669.2, ZK669.3,
ZK673.11, ZK673.2, ZK673.5, ZK673.6, ZK682.7, ZK686.2, ZK686.3, ZK686.6, ZK688.1, ZK688.12, ZK688.5, ZK688.7, ZK697.8, ZK721.3, ZK721.4, ZK742.3, ZK742.6, ZK757.2, ZK783.3, ZK783.6, ZK783.7, ZK792.7, ZK809.9, ZK813.1, ZK813.3,
ZK822.1, ZK822.10, ZK829.7, ZK829.9, ZK84.1, ZK84.2, ZK84.5, ZK849.1, ZK856.18, ZK856.4, ZK856.7, ZK858.5, ZK863.1, ZK863.8, ZK892.3, ZK892.4, ZK892.6, ZK896.4, ZK896.5, ZK899.2, ZK899.5, ZK899.6, ZK909.7, ZK930.5, ZK938.10,
ZK945.4, ZK945.8, ZK973.11, ZK973.9, ZK993.2, ZK994.1, ZK994.6, zmp-1, zmp-2, zmp-3, zmp-5, znf-236, znf-474, znf-593, znf-598, znf-622, znf-706, znf-782, ztf-1, ztf-11, ztf-14, ztf-15, ztf-16, ztf-17, ztf-26,
ztf-28, ztf-7, ztf-8, zyg-1, zyg-8, zyx-1
